# positive regulation of triglyceride storage

Organism: Mus musculus
Source: Gene Ontology annotations
Aspect: biological process
Evidence codes: IBA biological aspect of ancestor; IDA direct assay; IEA electronic annotation; ISO sequence orthology

Any process that increases the rate, frequency or extent of sequestering of triglyceride. Triglyceride sequestration is the process of binding or confining any triester of glycerol such that it is separated from other components of a biological system.

Genes annotated directly (3):
- Plin2 (perilipin 2): involved in, IBA
- Plin3 (perilipin 3): involved in, IBA; IEA
- Plin5 (perilipin 5): involved in, IDA PMID:22675471; IBA; ISO; IEA

Identifier: GO:0010890
Synonyms: positive regulation of sequestering of triacylglycerol; positive regulation of sequestering of triglyceride; positive regulation of triglyceride sequestration
Parent terms: is a positive regulation of lipid storage; is a regulation of triglyceride storage
Regulates: positively regulates triglyceride storage
